# BECKER CENTRAL NERVOUS SYSTEM

Organism: Homo sapiens
Source: Enrichr library Cancer Cell Line Encyclopedia
Set type: genes highly expressed in a cancer cell line relative to other lines
Resource: https://portals.broadinstitute.org/ccle/home

Genes (65):
- BEGAIN (brain enriched guanylate kinase associated)
- LOC400550
- LOC100506974 (uncharacterized LOC100506974)
- BDKRB1 (bradykinin receptor B1)
- LOC100507564
- KCNB1 (potassium voltage-gated channel subfamily B member 1)
- IDO1 (indoleamine 2,3-dioxygenase 1)
- GALNT15 (polypeptide N-acetylgalactosaminyltransferase 15)
- EN1 (engrailed homeobox 1)
- MIRLET7BHG (MIRLET7B and MIRLET7A3 host gene)
- MIR210HG (MIR210 host gene)
- DIRAS3 (DIRAS family GTPase 3)
- GABRA3 (gamma-aminobutyric acid type A receptor subunit alpha3)
- CCDC102B (coiled-coil domain containing 102B)
- C1QTNF2 (C1q and TNF related 2)
- IL7 (interleukin 7)
- ARHGAP44 (Rho GTPase activating protein 44)
- NDP (norrin cystine knot growth factor NDP)
- GAL3ST4 (galactose-3-O-sulfotransferase 4)
- SAG (S-antigen visual arrestin)
- PLXNA4 (plexin A4)
- SHISAL1 (shisa like 1)
- LOC388780
- LINC01551 (long independently transcribed non-coding RNA 1551)
- MC4R (melanocortin 4 receptor)
- KCNIP1 (potassium voltage-gated channel interacting protein 1)
- SLC6A9 (solute carrier family 6 member 9)
- GLI2 (GLI family zinc finger 2)
- DOK5 (docking protein 5)
- CYP39A1 (cytochrome P450 family 39 subfamily A member 1)
- ERCC6L2-AS1 (ERCC6L2 antisense RNA 1)
- LOC100506083
- TMEFF2 (transmembrane protein with EGF like and two follistatin like domains 2)
- DRD1 (dopamine receptor D1)
- KLF3-AS1 (KLF3 antisense RNA 1)
- ARHGAP36 (Rho GTPase activating protein 36)
- SLC9A9 (solute carrier family 9 member A9)
- LOC100652856
- SCARA3 (scavenger receptor class A member 3)
- PCDHB17P (protocadherin beta 17 pseudogene)
- PHEX (phosphate regulating endopeptidase X-linked)
- LOC100506059
- FOXF1 (forkhead box F1)
- LOC100507466
- MYPN (myopalladin)
- INAFM1 (InaF motif containing 1)
- LOC283547
- NIM1K (NIM1 serine/threonine protein kinase)
- PLPPR4 (phospholipid phosphatase related 4)
- KRTAP7-1 (keratin associated protein 7-1)
- KCTD4 (potassium channel tetramerization domain containing 4)
- LUZP2 (leucine zipper protein 2)
- RNF112 (ring finger protein 112)
- CCN4 (cellular communication network factor 4)
- CSMD2 (CUB and Sushi multiple domains 2)
- NFIX (nuclear factor I X)
- SNED1 (sushi, nidogen and EGF like domains 1)
- PRDM6 (PR/SET domain 6)
- MMP3 (matrix metallopeptidase 3)
- CCL26 (C-C motif chemokine ligand 26)
- RSPO3 (R-spondin 3)
- ZBTB45 (zinc finger and BTB domain containing 45)
- SCN4B (sodium voltage-gated channel beta subunit 4)
- PTGFR (prostaglandin F receptor)
- PCDHB9 (protocadherin beta 9)
